retinaldehyde
Homo sapiens, Harmonizome dataset GeneRIF Biological Term Annotations

Set type: biological term
Association: gene-biological term associations from literature-supported statements describing functions of genes
Measurement: association by literature curation

Genes (7):
ADH1B, AKR1C3, DHRS3, PPARG, RDH10, RDH14, RLBP1
